# oligosaccharide biosynthetic process (GO:0009312)

Organism: Drosophila melanogaster
Source: FlyEnrichr library GO Biological Process 2018
Set type: genes annotated to a Gene Ontology biological process

Genes (10):
CG10000, CG30036, CG30037, CG31776, CG7304, CG7579, CG8668, CG8673, GalT1, Pgant35A
